Organism: Homo sapiens
Source: KEA3, PhosD.All library
Content: substrates predicted by PhosD

Predicted substrates (33):
AFDN EEF1A1 EIF5B ENG GFM2 INPPL1 IRF3 IRF7 KIF1B MAP3K20 MGA NFKB1 RELA RPL3 RUNX1 RUNX2 RUNX3 SMAD1 SMAD2 SMAD3 SMAD4 SMAD5 SMAD6 SMAD7 SMAD9
SNIP1 STAT3 STAT6 TFCP2 TGFBR3 TP53 TP63 TP73

Kinase: TGFBR1 (transforming growth factor beta receptor 1)
